Compound: bis(7)-Tacrine
Species: Homo sapiens
Database: Probes & Drugs

Targets (4):
- ACHE (acetylcholinesterase (Yt blood group)): biochemical pActivity 8.31
- BCHE (butyrylcholinesterase): biochemical pActivity 6.76
- RHODESAIN: biochemical pActivity 4.71
- TPR (translocated promoter region, nuclear basket protein): biochemical pActivity 6.4
